trace-amine receptor activity
Homo sapiens, Harmonizome dataset GO Molecular Function Annotations 2025

Combining with a trace amine to initiate a change in cell activity. Trace amines are biogenic amines that are synthesized from aromatic amino acids and are substrates for monoamine oxidase, and are therefore detectable only at trace levels in mammals. (Gene Ontology, GO_0001594)

Link: http://amigo.geneontology.org/amigo/term/GO:0001594
Set type: molecular function
Association: gene-molecular function associations from curated gene annotations
Measurement: association by literature curation

Genes (7):
OR5AN1, TAAR1, TAAR2, TAAR5, TAAR6, TAAR8, TAAR9
